Organism: Schizosaccharomyces pombe
Source: PomBase single-locus phenotype annotations

Genes whose perturbation gives this phenotype (6):
- mis3 (rRNA-processing protein Mis3): mis3-224 (amino_acid_mutation, Not assayed or wild type, transcript expression level) PMID:10947840
- gad8 (serine/threonine protein kinase (AGC family) Gad8): gad8delta (deletion, Western blot assay) PMID:26912660
- mrc1 (claspin): mrc1delta (deletion, Western blot assay) PMID:11715017
- cds1 (replication checkpoint kinase cds1): cds1-H81A (amino_acid_mutation, Not assayed or wild type, Western blot assay) PMID:15173168; cds1-I84A (amino_acid_mutation, Knockdown, Western blot assay) PMID:15173168; cds1-S78A (amino_acid_mutation, Not assayed or wild type, Western blot assay) PMID:15173168; 6 more
- tor1 (TORC2 serine/threonine protein kinase Tor1): tor1delta (deletion, Western blot assay) PMID:26912660
- rad3 (ATR checkpoint kinase Rad3): rad3delta (deletion, transcript expression level) PMID:16252005; rad3::ura4+ (disruption, Not assayed or wild type, Western blot assay) PMID:9572736; rad3-136 (unknown, Not assayed or wild type, Western blot assay) PMID:15347659

Phenotype: decreased protein level during cellular response to hydroxyurea
A cell phenotype observed in the vegetative growth phase of the life cycle in which the amount of protein measured in a cell during a cellular response to hydroxyurea is lower than normal. Total protein or a specific protein may be affected.
Identifier: FYPO:0004194
Synonyms: decreased protein level during cellular response to HU; decreased protein level during cellular response to hydroxyurea during vegetative growth; reduced protein level during cellular response to hydroxyurea
Parent terms: is a decreased protein level during vegetative growth
